Organism: Homo sapiens
Source: miEAA, miRTarBase mature

microRNAs (2):
- hsa-miR-186-5p
- hsa-miR-26b-5p

microRNA set: TTI2
